Organism: Homo sapiens
Source: miEAA, miRWalk GO mature

microRNAs (305):
hsa-miR-342-3p hsa-miR-365a-3p hsa-miR-298 hsa-miR-1260b hsa-miR-548v hsa-miR-212-3p hsa-miR-129-5p hsa-miR-1296-5p hsa-miR-148a-3p hsa-miR-518a-5p hsa-miR-33a-5p hsa-miR-500a-3p hsa-miR-185-5p hsa-miR-324-3p hsa-miR-532-3p hsa-miR-153-3p hsa-miR-194-5p hsa-miR-302c-3p hsa-miR-34c-5p hsa-miR-181b-5p hsa-miR-196a-5p hsa-miR-92b-3p hsa-miR-106b-3p hsa-miR-24-1-5p hsa-miR-582-5p
hsa-miR-1224-3p hsa-miR-381-3p hsa-miR-769-5p hsa-miR-140-5p hsa-miR-449b-5p hsa-miR-1914-5p hsa-miR-671-5p hsa-miR-372-3p hsa-miR-128-3p hsa-miR-92b-5p hsa-miR-708-5p hsa-miR-218-1-3p hsa-miR-31-3p hsa-miR-1226-3p hsa-miR-802 hsa-miR-193b-3p hsa-miR-505-5p hsa-miR-193a-3p hsa-miR-126-5p hsa-miR-146b-5p hsa-let-7e-5p hsa-miR-425-5p hsa-miR-935 hsa-miR-501-5p hsa-miR-708-3p
hsa-miR-144-3p hsa-miR-133b hsa-miR-330-3p hsa-miR-340-3p hsa-miR-130a-3p hsa-miR-186-5p hsa-miR-27b-3p hsa-miR-330-5p hsa-miR-199b-5p hsa-miR-374b-5p hsa-miR-143-3p hsa-miR-132-3p hsa-miR-296-5p hsa-miR-27b-5p hsa-miR-125a-5p hsa-miR-32-5p hsa-miR-424-5p hsa-miR-375-3p hsa-miR-512-5p hsa-miR-520c-3p hsa-let-7b-5p hsa-miR-26a-5p hsa-miR-149-5p hsa-miR-30e-5p hsa-miR-766-3p
hsa-miR-1262 hsa-miR-520h hsa-miR-142-3p hsa-miR-133a-3p hsa-miR-151a-3p hsa-miR-28-5p hsa-miR-221-3p hsa-miR-628-3p hsa-miR-513a-5p hsa-miR-25-3p hsa-miR-124-3p hsa-miR-197-3p hsa-miR-148b-5p hsa-miR-548q hsa-miR-139-3p hsa-miR-590-5p hsa-miR-1229-3p hsa-miR-9-5p hsa-miR-626 hsa-miR-181a-5p hsa-miR-148b-3p hsa-miR-19a-3p hsa-miR-605-5p hsa-miR-224-5p hsa-miR-422a
hsa-miR-362-5p hsa-miR-1227-3p hsa-let-7a-5p hsa-miR-892b hsa-miR-423-5p hsa-miR-99b-5p hsa-miR-3928-3p hsa-miR-206 hsa-miR-200a-3p hsa-miR-4326 hsa-miR-130b-3p hsa-miR-3648 hsa-miR-93-3p hsa-miR-106b-5p hsa-miR-125a-3p hsa-miR-877-5p hsa-miR-455-3p hsa-miR-34a-5p hsa-miR-107 hsa-miR-29c-3p hsa-miR-505-3p hsa-miR-3691-5p hsa-miR-205-5p hsa-miR-30c-2-3p hsa-miR-1250-5p
hsa-miR-18b-5p hsa-miR-3127-5p hsa-miR-191-5p hsa-miR-150-5p hsa-miR-744-3p hsa-miR-320c hsa-miR-3200-3p hsa-miR-24-3p hsa-miR-1-3p hsa-miR-99a-5p hsa-miR-340-5p hsa-miR-15b-5p hsa-miR-199a-5p hsa-miR-21-5p hsa-miR-548d-3p hsa-miR-191-3p hsa-miR-103a-3p hsa-miR-99b-3p hsa-miR-138-5p hsa-miR-449a hsa-miR-125b-5p hsa-miR-769-3p hsa-miR-373-3p hsa-miR-504-5p hsa-miR-98-5p
hsa-miR-10a-5p hsa-miR-34b-3p hsa-miR-181d-5p hsa-miR-664a-3p hsa-let-7c-5p hsa-miR-19b-3p hsa-miR-34b-5p hsa-miR-652-3p hsa-miR-491-5p hsa-miR-214-3p hsa-let-7g-5p hsa-miR-20a-5p hsa-miR-500a-5p hsa-miR-502-3p hsa-miR-26b-5p hsa-miR-346 hsa-miR-562 hsa-miR-1915-3p hsa-miR-361-5p hsa-miR-345-5p hsa-miR-215-5p hsa-miR-484 hsa-miR-421 hsa-miR-17-5p hsa-miR-1260a
hsa-miR-211-5p hsa-miR-519c-3p hsa-mir-491 hsa-miR-577 hsa-miR-510-5p hsa-miR-326 hsa-miR-378a-5p hsa-miR-454-3p hsa-miR-1180-3p hsa-miR-874-3p hsa-miR-17-3p hsa-miR-130b-5p hsa-miR-181c-5p hsa-let-7e hsa-let-7d-5p hsa-miR-339-5p hsa-miR-122-5p hsa-mir-328 hsa-miR-22-3p hsa-miR-145-5p hsa-miR-29b-3p hsa-miR-342-5p hsa-miR-758-3p hsa-miR-378a-3p hsa-miR-331-3p
hsa-miR-876-3p hsa-miR-20b-5p hsa-miR-3620-3p hsa-miR-490-3p hsa-miR-30c-1-3p hsa-miR-7-5p hsa-miR-30c-5p hsa-miR-671-3p hsa-miR-101-3p hsa-miR-200c-3p hsa-let-7f-5p hsa-let-7b-3p hsa-miR-3679-3p hsa-miR-486-5p hsa-miR-302b-3p hsa-miR-301b-3p hsa-miR-155-5p hsa-miR-1256 hsa-miR-615-3p hsa-miR-3615 hsa-miR-661 hsa-miR-30b-5p hsa-miR-324-5p hsa-miR-152-3p hsa-miR-15a-3p
hsa-miR-30d-5p hsa-miR-328-3p hsa-miR-106a-5p hsa-miR-29a-3p hsa-miR-376a-3p hsa-miR-100-5p hsa-miR-744-5p hsa-miR-1303 hsa-miR-218-5p hsa-miR-296-3p hsa-miR-151a-5p hsa-miR-18a-5p hsa-miR-376a-5p hsa-miR-590-3p hsa-miR-597-5p hsa-let-7i-5p hsa-miR-23b-3p hsa-miR-1226-5p hsa-miR-320d hsa-miR-135a-5p hsa-miR-26b-3p hsa-miR-27a-3p hsa-miR-30a-5p hsa-miR-96-5p hsa-miR-33a-3p
hsa-miR-192-5p hsa-let-7g hsa-miR-15a-5p hsa-miR-28-3p hsa-miR-16-5p hsa-miR-146a-5p hsa-miR-222-3p hsa-miR-365a-5p hsa-miR-182-5p hsa-miR-30a-3p hsa-miR-542-5p hsa-miR-320a-3p hsa-miR-559 hsa-let-7d hsa-let-7i hsa-miR-19b-1-5p hsa-miR-10b-5p hsa-miR-136-5p hsa-miR-877-3p hsa-miR-196b-5p hsa-miR-210-3p hsa-miR-423-3p hsa-miR-204-5p hsa-miR-182-3p hsa-miR-126-3p
hsa-miR-20a-3p hsa-miR-503-5p hsa-miR-335-5p hsa-miR-125b-2-3p hsa-miR-760 hsa-miR-146a-3p hsa-miR-302d-3p hsa-miR-320b hsa-miR-93-5p hsa-miR-1301-3p hsa-miR-140-3p hsa-miR-451a hsa-miR-636 hsa-miR-940 hsa-miR-18a-3p hsa-miR-195-5p hsa-miR-92a-3p hsa-miR-30e-3p hsa-miR-31-5p hsa-miR-199a-3p hsa-miR-548b-3p hsa-miR-625-5p hsa-miR-3619-5p hsa-miR-23a-3p hsa-miR-183-5p
hsa-miR-338-3p hsa-miR-629-5p hsa-mir-31 hsa-miR-22-5p hsa-miR-301a-3p

microRNA set: GO0016021 integral to membrane
